Gene list: 2-(S-Glutathionyl)acetyl glutathione
Species: Homo sapiens
Database: Harmonizome dataset HMDB Metabolites of Enzymes
Description: A peptide that has formula C22H34N6O13S2. (Chemical Entities of Biological Interest Ontology, CHEBI_34254)
Link: http://www.hmdb.ca/metabolites/HMDB60343
Set type: metabolite
Association: protein-metabolite associations by manual literature curation
Measurement: association by literature curation

Genes (19):
- GSTT2B (glutathione S-transferase theta 2B)
- GSTA4 (glutathione S-transferase alpha 4)
- GSTM5 (glutathione S-transferase mu 5)
- GSTM1 (glutathione S-transferase mu 1)
- GSTO2 (glutathione S-transferase omega 2)
- GSTA1 (glutathione S-transferase alpha 1)
- GSTA3 (glutathione S-transferase alpha 3)
- GSTP1 (glutathione S-transferase pi 1)
- GSTK1 (glutathione S-transferase kappa 1)
- GSTA2 (glutathione S-transferase alpha 2)
- GSTM3 (glutathione S-transferase mu 3)
- GSTA5 (glutathione S-transferase alpha 5)
- GSTT1 (glutathione S-transferase theta 1)
- GSTM2 (glutathione S-transferase mu 2)
- MGST1 (microsomal glutathione S-transferase 1)
- GSTM4 (glutathione S-transferase mu 4)
- MGST3 (microsomal glutathione S-transferase 3)
- MGST2 (microsomal glutathione S-transferase 2)
- GSTO1 (glutathione S-transferase omega 1)
